Organism: Homo sapiens
Source: Alliance of Genome Resources disease annotations
Evidence codes: IAGP association of genotype and phenotype

Associated genes (1):
- UFSP2 (UFM1 specific peptidase 2): implicated, IAGP

Disease: Beukes hip dysplasia
An osteochondrodysplasia that is characterized by bilateral dysmorphism of the proximal femur resulting in severe progressive degenerative osteoarthritis of the hip joint in early adulthood that has material basis in heterozygous mutation in UFSP2 on chromosome 4q35.1.
Identifier: DOID:0111367
Synonyms: Beukes familial hip dysplasia; BFHD; BHD; Cilliers-Beighton syndrome; Hip Dysplasia, Beukes Type; premature degenerative osteoarthropathy of hip
Parent terms: is a autosomal dominant disease; is a osteochondrodysplasia; is a Congenital Hip Dislocation
